negative regulation of cell cycle
Caenorhabditis elegans, Gene Ontology annotations

Any process that stops, prevents or reduces the rate or extent of progression through the cell cycle.

Identifier: GO:0045786
Synonyms: down regulation of progression through cell cycle; down-regulation of progression through cell cycle; downregulation of progression through cell cycle; negative regulation of cell cycle progression; negative regulation of progression through cell cycle
Parent terms: is a negative regulation of cellular process; is a regulation of cell cycle
Regulates: negatively regulates cell cycle
Child terms with annotated genes: negative regulation of cell cycle process (75); negative regulation of mitotic cell cycle (41); negative regulation of meiotic cell cycle (11)
Aspect: biological process
Evidence codes: IDA direct assay; IEA electronic annotation; IMP mutant phenotype

Genes annotated directly (3):
- gmn-1 (Geminin homolog): involved in, IMP PMID:15811859
- cdc-14 (Tyrosine-protein phosphatase cdc-14): involved in, IDA PMID:15247923
- wee-1.3 (Membrane-associated tyrosine- and threonine-specific cdc2-inhibitory kinase wee-1.3): involved in, IEA

Further genes annotated to more specific terms (79):
- him-17 (High Incidence of Males (increased X chromosome loss))
- mre-11 (Double-strand break repair protein mre-11)
- cdt-1 (CDT1 Geminin-binding domain-containing protein)
- smk-1 (Serine/threonine-protein phosphatase 4 regulatory subunit 3-like central domain-containing protein)
- skr-1 (Skp1-related protein)
- mus-81 (Crossover junction endonuclease MUS81)
- Y43D4A.6 (non-specific serine/threonine protein kinase)
- uri-1 (Unconventional prefoldin RPB5 interactor)
- dpy-28 (Condensin complex subunit 1)
- tim-1 (Protein timeless homolog)
- efa-6 (Exchange factor for Arf-6)
- fcd-2 (FANCD2)
- pch-2 (Putative pachytene checkpoint protein 2)
- czw-1 (Centromere/kinetochore protein zw10 homolog)
- mrt-2 (Cell cycle checkpoint protein RAD1 homolog mrt-2)
- tres-1 (Treslin STD domain-containing protein)
- txt-2 (non-specific serine/threonine protein kinase)
- wee-1.1 (Membrane-associated tyrosine- and threonine-specific cdc2-inhibitory kinase wee-1.1)
- dot-1.1 (Histone-lysine N-methyltransferase, H3 lysine-79 specific)
- chk-2 (Serine/threonine-protein kinase chk-2)
- mei-1 (Meiotic spindle formation protein mei-1)
- hcp-3 (Histone H3-like centromeric protein hcp-3)
- rod-1 (Kinetochore-associated protein rod-1)
- kin-34 (non-specific serine/threonine protein kinase)
- him-6 (RecQ-like DNA helicase blm-1)
- cki-1 (Cyclin-dependent kinase inhibitor 1)
- hpr-17 (uncharacterized protein)
- cul-1 (Cullin-1)
- bmk-1 (Kinesin-like protein)
- zfyv-19 (FYVE-type domain-containing protein)
- knl-1 (Outer kinetochore KNL1 complex subunit knl-1)
- lin-23 (F-box domain-containing protein;F-box/WD repeat-containing protein lin-23)
- oma-2 (CCCH-type zinc finger protein oma-2)
- bub-1 (Mitotic checkpoint serine/threonine-protein kinase bub-1)
- zwl-1 (Protein zwilch homolog)
- chkr-2 (non-specific serine/threonine protein kinase)
- ppfr-1 (Serine/threonine-protein phosphatase 4 regulatory subunit 1)
- chk-1 (Serine/threonine-protein kinase chk-1)
- cdk-1 (Cyclin-dependent kinase 1)
- lin-35 (Retinoblastoma-like protein homolog lin-35)
- nhr-67 (Nuclear hormone receptor family member nhr-67)
- tipn-1 (Protein TIPIN homolog)
- kin-33 (Protein kinase domain-containing protein;non-specific serine/threonine protein kinase)
- sel-10 (F-box/WD repeat-containing protein sel-10)
- fbf-1 (Fem-3 mRNA-binding factor 1)
- mog-2 (putative U2 small nuclear ribonucleoprotein A')
- spdl-1 (Spindly-like protein spdl-1)
- gei-17 (E3 SUMO-protein ligase gei-17)
- dot-1.2 (Histone-lysine N-methyltransferase, H3 lysine-79 specific)
- lip-1 (Dual specificity protein phosphatase lip-1)
- dpl-1 (Transcription factor dpl-1)
- skr-2 (Skp1-related protein)
- cye-1 (G1/S-specific cyclin-E)
- atx-2 (Ataxin-2 homolog;Sm domain-containing protein)
- lon-1 (Protein lon-1;SCP domain-containing protein)
- sel-13 (Zinc finger protein 830)
- sds-22 (Protein phosphatase 1 regulatory subunit SDS22 homolog)
- dot-1.4 (Histone-lysine N-methyltransferase, H3 lysine-79 specific)
- eme-1 (Crossover junction endonuclease MUS81;ERCC4 domain-containing protein)
- san-1 (BUB1 N-terminal domain-containing protein)
- dot-1.5 (Histone-lysine N-methyltransferase, H3 lysine-79 specific)
- atl-1 (Serine/threonine-protein kinase ATR;non-specific serine/threonine protein kinase)
- oma-1 (CCCH-type zinc finger protein oma-1)
- dot-1.3 (Histone-lysine N-methyltransferase, H3 lysine-79 specific)
- clk-2 (Telomere length regulation protein clk-2)
- D1053.2 (Histone-lysine N-methyltransferase, H3 lysine-79 specific)
- nabp-1 (GTP_EFTU_D2 domain-containing protein;OB domain-containing protein)
- cdk-2 (Cyclin-dependent kinase 2;cyclin-dependent kinase)
- hsr-9 (Protein hsr-9)
- lrr-1 (PIF1/LRR1 pleckstrin homology domain-containing protein)
- met-2 (Histone-lysine N-methyltransferase met-2)
- phg-1 (Growth arrest-specific protein 1 homolog)
- polh-1 (DNA polymerase eta)
- bub-3 (Mitotic checkpoint protein bub-3)
- abl-1 (F-actin binding domain-containing protein;Tyrosine-protein kinase;Tyrosine-protein kinase abl-1)
- hpr-9 (Cell cycle checkpoint control protein;Cell cycle checkpoint protein hpr-9)
- cdt-2 (WD_REPEATS_REGION domain-containing protein)
- gen-1 (GEN1 Holliday junction resolvase homolog)
- hcp-4 (HoloCentric chromosome binding Protein)
